Organism: Homo sapiens
Source: Harmonizome dataset GO Biological Process Annotations 2023
Set type: biological process
Association: gene-biological process associations from curated gene annotations
Measurement: association by literature curation

Genes (22):
- BMP4 (bone morphogenetic protein 4)
- CD4 (CD4 molecule)
- SIRT1 (sirtuin 1)
- LIF (LIF interleukin 6 family cytokine)
- CASP10 (caspase 10)
- UCP2 (uncoupling protein 2)
- CSF1R (colony stimulating factor 1 receptor)
- IL31RA (interleukin 31 receptor A)
- HLA-DRB1 (major histocompatibility complex, class II, DR beta 1)
- IL33R (interleukin 33 receptor)
- IFNG (interferon gamma)
- PARP1 (poly(ADP-ribose) polymerase 1)
- IL15 (interleukin 15)
- VEGFA (vascular endothelial growth factor A)
- MMP9 (matrix metallopeptidase 9)
- IL33 (interleukin 33)
- CDC42 (cell division cycle 42)
- CASP8 (caspase 8)
- CSF2 (colony stimulating factor 2)
- CSF1 (colony stimulating factor 1)
- SOCS1 (suppressor of cytokine signaling 1)
- GATA3 (GATA binding protein 3)

Gene set: macrophage differentiation
The process in which a relatively unspecialized monocyte acquires the specialized features of a macrophage. (Gene Ontology, GO_0030225)
Link: http://amigo.geneontology.org/amigo/term/GO_0030225
